Organism: Homo sapiens
Source: Harmonizome dataset GO Cellular Component Annotations 2025
Set type: cellular component
Association: gene-cellular component associations from curated gene annotations
Measurement: association by literature curation

Genes (12):
PAXIP1 KMT2D DPY30 NCOA6 ASH2L PAGR1 RBBP5 UTY KMT2C KDM6A WDR5 KDM6B

Gene list: MLL3/4 complex
A protein complex that can methylate lysine-4 of histone H3, and which contains either of the protein subunits MLL3 or MLL4 in mammals, or equivalent in other species. (Gene Ontology, GO_0044666)
Link: http://amigo.geneontology.org/amigo/term/GO:0044666
